Set: diabetes mellitus
Species: Homo sapiens
Database: Harmonizome dataset DISEASES Text-mining Gene-Disease Association Evidence Scores
Set type: disease
Association: gene-disease associations from automated text-mining of biomedical literature
Measurement: association by text-mining

Genes (1644):
INS, GCG, ALB, LEP, DPP4, ACE, CRP, INSR, PPARG, GAD2, IAPP, GCK, IRS1, AKR1B1, APOB, IGF1, HBA1, HBA2, TCF7L2, GIP, SOD2, RETN, GLP1R, KCNJ11, PPARA,
COG2, AKT1, LAD1, NOS3, HNF1A, SLC2A2, PTPN1, CAT, TCF7, SLC30A8, GPX1, IRS2, GPX5, GPX4, IL6, SERPINE1, ABCC8, APOA1, TNF, SST, GHRL, CD4, HLA-DQB1, LPL, DECR1,
CAPN10, FTO, UCP2, CDKAL1, HLA-DRB1, ICAM1, LEPR, HLA-DQA1, AGER, RBP4, LPA, NAMPT, GOT2, HK1, ADRB3, APOE, HNF1B, SREBF1, HNF4A, HHEX, HLA-DQB3, PTPN3, PTPRN, SIRT1, PPY,
IGF2BP2, FOXO1, IL1B, TGFB1, NEUROG3, CCL2, SHBG, UCP1, IGFBP1, PTPRD, REN, PTPN12, DNAH8, FFAR1, VCAM1, PDX1, GCGR, HLA-C, G6PC2, PYY, OGT, CST3, PAX4, UCP3, VWF,
FGF21, CTLA4, PTPN11, GLS2, WFS1, FOXM1, CASP3, PTH, NPY, GGT1, FOXP3, HMX1, FN1, POMC, SLC30A10, SELE, MTNR1B, G6PC1, MGAM, PPARGC1A, PTPN22, HSD11B1, MTOR, CD36, PON1,
NIT1, AGT, PYGB, ADIPOR1, FABP4, NEUROD1, PLG, SLC2A1, PYGL, ALPL, EDN1, GOT1, ALPP, ALPG, GPR119, PYGM, FBP1, IGFBP3, SCARB1, SUMO4, SCD, APOC3, INSM2, BGLAP, FTH1,
LIPE, HLA-DQA2, FTL, FASN, TF, CCN2, GAD1, CETP, VEGFA, ADIPOR2, SCARB2, PLAT, GSR, KNG1, JUN, AHSG, NR3C1, NPPA, ZDHHC23, ALLC, TXNIP, CABIN1, SERPINA12, VDR, ATIC,
MC4R, G6PD, AOC3, STAP2, SELP, ENPP1, FABP2, CD79A, PDE5A, HLA-B, HLA-A, HMGCR, PLIN1, PTS, MMP9, NPHS1, FBXL20, PPARD, KCNQ1, MLXIPL, TLR4, SORD, NOX4, GIPR, ABCA1,
NGF, CSN1S1, ACE2, PFKM, AOC2, PARP1, FFAR4, IFIH1, CCK, EIF2AK3, SIRT2, PKLR, NPS, NR1H4, APOA2, GCKR, HMOX1, MAPK8, BAX, TNFRSF11B, SOCS3, SERPINC1, MTHFR, CD40LG, FADS1,
GLO1, B2M, GLIS3, IDE, GPR83, ISL1, CS, ITGA2B, CALCA, TAC1, HP, JAZF1, PCK1, SIRT3, GSTA4, HPR, ETV3, GSTA1, GSTA3, MMP2, FOXA2, AGTR1, GSTA2, HFE, PCSK1,
PRG4, F2, HK2, PKM, DPP8, AGRP, HSPD1, NKX2-2, STK38, IGF2, F7, DGAT1, CYBA, NUDT3, ATP6AP2, F3, APOA5, CP, THADA, RARRES2, ITLN1, VPREB1, XBP1, CNR1, AKT2,
MAFA, PTGS2, PNLIP, INPPL1, PRRC2A, ARL6IP5, PPBP, GIMAP5, SCN2A, ATF6, THBD, GHR, SLC5A11, TSPAN8, GPBAR1, TPO, ACACB, TNNT2, DDIT3, FGD1, TTR, IL10, GGT2P, SIRT6, CXCL10,
ICA1, CYP2E1, IGF1R, BDNF, STAT3, GHRH, LDLR, SLC5A2, SOX13, DPP9, CDC123, HMGB1, TXN, EXOSC4, ATF4, MBOAT4, SIRT5, SIRT4, ADM, NR3C2, DSE, UTS2, ST3GAL4, MTTP, STK11,
CISD1, PC, SLC19A2, NPPB, PTPN2, SLC2A4, ERN1, IL18, CPE, IL2RA, PPIG, SIRT7, ADAMTS9, PER1, LDB3, FADS2, OLR1, SPP1, NOS2, CD40, GAST, PLTP, ALMS1, PGF, TFAM,
TLR2, MICA, PNPLA2, LIPC, IGFBP2, CSH2, DDOST, NFIA, PLA2G1B, HLA-DRB5, CSH1, IL2, FFAR2, PTF1A, KLF11, FASLG, FOXP2, GH1, ADCY2, DLL1, AGPAT2, GGCT, MPO, EDNRA, AMY2A,
AIRE, PER2, CALM1, MYDGF, GAPDH, MPIG6B, TG, SLC27A1, CIDEC, TRH, IL4, HLA-DRB4, TRIB3, MAPK3, IL1RN, CREB1, CAMK1D, VASP, GAL, PLA2G7, TIMP1, CALM3, CALM2, SRC, SH2B1,
DNTT, LMNA, GHSR, NOX1, FGF2, PON2, SGK1, OR10A4, TAP1, CLEC16A, NLRP3, LCN2, HLA-E, BTC, NPR1, SULT2A1, ITGAM, ANXA5, CD34, NR0B2, F8, GUCY2C, MSTN, NFIB, NFE2L2,
GSK3B, SREBF2, AMH, GNB3, CYGB, NDUFS4, PLAGL1, PFKFB3, CYP2C9, GRB14, STYX, CARD17P, ZFP57, HSPA4, USF1, LYZ, CRH, PLN, ATP4A, CFD, BSCL2, PTEN, PCNA, IARS1, LCAT,
LPIN1, ANGPT1, CSN2, HLA-DPB1, TGM4, ATP12A, CAV1, ATP1A1, NOTCH2NLA, FURIN, INSIG2, THBS1, ANGPTL4, ACACA, BCHE, EPHX2, MUL1, SMAD2, HSD11B2, RAPGEF4, PRL, ADCYAP1, RPS6KB1, TRPV1, CRTC2,
H6PD, MME, TXNL4B, MIF, APOM, ESR1, TKT, CCR2, HLA-DMA, TMEM18, OGA, RAC1, EIF2S1, TSPO, MLX, SERPINF2, CEL, GPD2, ABCG1, RAC3, CNDP1, FNDC5, TNNI3, VIP, STAT1,
LOXL2, PNPLA3, CD80, PSMD9, IKBKB, DPT, GC, GNPDA2, PDGFB, C2CD4B, FLT1, CRY1, ADRA2A, AVP, NFIC, PAX6, ADIPOQ, SELL, ADCY5, FOS, OR10T2, NFIX, F5, PCSK2, PDE3B,
FGF1, MPV17, GLB1, ACTB, KDR, HMGA2, CRY2, ACTG1, AHR, CELA1, ADRB2, CD1D, JAK2, EDA, FBXO32, CREM, SELENOS, GNRH1, CDKN2B, BBS2, TP53, TNFRSF1B, ATF3, EPHA4, CD68,
C4A, GANC, SLC2A12, HAND2, CELA3B, GJA1, PRF1, TBC1D4, LTA, CD86, CYP3A4, CXCL12, GJD2, MGP, NKX6-1, PF4, ACLY, CPT1A, RUNX2, NLRP10, NFAT5, HIF1A, OCLN, NR1I3, PAPPA,
DLK1, SORBS1, NES, ACP3, KHK, SOX17, NDUFS7, ATP2A2, SEC16B, CHKB, OR10K2, DUSP9, CD44, GLS, KL, CYP2B6, KCNMA1, ANGPT2, CARTPT, NFKBIA, DGKB, ELANE, FN3K, DLX3, GYS1,
CYP7A1, UBASH3A, NR1H3, OR4F29, TREH, FXN, AMBP, CTSB, ACHE, GRB10, SMUG1, FLNA, TNFRSF1A, PCK2, RPS6, HRAS, SEPTIN3, CDK5, GPANK1, SLC47A1, GPR39, DGAT2, CASP9, PPP1R3A, IFNA1,
SLC2A8, TIMP2, CPB2, NPHS2, HSPA5, CYP2C8, ELMO1, NTF3, FGF19, CD276, PIK3C2A, ENSA, KLK3, BDKRB1, ACSL1, MYD88, KCNJ8, ADA, SH2B3, CRAT, MFN2, LCT, NUDT10, LRBA, PPARGC1B,
HMG20A, THY1, TH, APOA4, AAAS, CXCL8, CCR5, NOTCH2, TBC1D1, EIF4EBP1, OMA1, ACP1, MAPK9, SLC22A1, SOD3, HAMP, GJA4, SPINK1, SELENBP1, PRDM16, HMGA1, PRSS1, LOX, STX4, MLN,
EPO, KCTD15, GK, PTGIR, TFPI, HCRT, KCNJ12, MDH2, AGMO, BMP7, KCNAB2, IL1A, TRAC, PPP1R12A, KLK1, SOCS1, MAPK14, GPR84, GFPT1, RFX6, PTGS1, ERAS, DUOX1, RYR2, CHGA,
AFP, MIOX, MDH1, GNB1, CYP27B1, BMP2, NNT, KMT2A, UTS2R, PROS1, ROCK1, MMD, FOXO6, CLTRN, LIPG, PI3, TFRC, MEGF6, S100B, ROCK1P1, MMP1, PCSK9, PIK3CB, PER3, DUOX2,
ACOT7, HADH, SLC2A10, PTPN5, MAF, CIDEB, PROM1, SLC5A4, FFAR3, H3-7, SOST, CFTR, NEGR1, CXCL9, C2CD4A, H3-3B, H3-3A, FGF23, CYP2C19, TES, TFAP2B, SMAD3, APOC2, CISH, HPSE,
CNOT2, ACMSD, LTF, PLIN2, SLC2A5, ALDH2, ROCK2, ACADL, CASP8, MADCAM1, MTCH2, ESRRA, PTMS, SIK2, CBS, GANAB, ARRB1, GNAT3, SLC9A1, RPTOR, LAP3, NDUFS3, CMA1, SLC29A3, INSIG1,
CCKAR, GCLC, PPT1, GSTM1, NUTM1, STXBP3, SERPINA6, CFB, SLC22A2, BDH1, CLOCK, TLR3, PEA15, SLC5A1, MARK3, PTPRN2, ITGA2, CBLIF, HAVCR1, AQP7, TRDN, ELP1, GFPT2, SDC2, BCL2L11,
AFG2A, HBEGF, IL7R, NOS1, FAM3B, C3, CD59, CXCR3, APLNR, MLYCD, SI, RNLS, BRS3, REL, BMP4, TNS1, BCL2L1, OR10K1, ARHGEF11, NRF1, ABO, FRMD3, NTS, GCH1, NT5E,
ERP44, SAA1, GPX3, ACAP3, CCL5, GLUL, CDH5, IFNG, PYCR1, RRAD, CHD1L, CASR, CYP1A2, CADM1, LGALS3, IDH2, SLC18A2, RAPGEF1, STX8, FBL, PREP, DPP7, NDUFB6, CEBPB, SNAP23,
MN1, STAT4, SMAD7, SERPINA10, MC3R, ARAP1, AQP2, NELFCD, BBX, FOXO3, CTSC, MNX1, RNASEH2A, ABCG2, ESAM, NCR3, NIN, LGALS1, MOGAT1, APPL1, PCLAF, PTGDS, TJP1, GUSB, MEN1,
DDAH1, SORT1, ADAM30, LST1, UGCG, PON3, ELOVL6, TNFSF10, HSH2D, CCND1, WDFY2, MEMO1, PSMC6, LRP2, SYNPO, APOH, NLRP1, CHAD, MBTPS1, SLC2A9, CSF2, FBLL1, LRSAM1, GDF15, OXCT1,
PLEK, PPAN, BMAL1, AP3S2, BBS4, PRSS16, BHMT, HAGH, DCN, KEAP1, GSTT4, GSTT1, PRKAA2, CAMKK2, EXT2, THUMPD1, NGFR, SLC25A19, LYPLAL1, FHL1, BCKDK, ANG, NOS1AP, CD226, FABP3,
CYP11B2, VAMP4, FADS3, LRP6, CHN2, WRN, P4HB, CD1C, ATG7, KLKB1, CAMK2G, IGFBP5, IGF2R, F2R, MMP3, CELSR2, BCL11A, IPMK, HBD, GAN, APOL1, NSF, SYP, BECN1, CAPSL,
WDR11, ZBED3, CHCHD2P9, ZFAND6, ZFAND3, ATP6V1H, CHAT, CYP2D7, CNTF, AR, CTSS, PTGIS, PSRC1, GYG1, HYOU1, SPTA1, PDCD1, SMTNL1, ENHO, HDAC9, HSP90AA1, SLC37A4, GRB2, PLIN5, ACO2,
BGN, CYP2D6, STK39, CD163, ONECUT1, NR1H2, SERPINB1, CORT, KCNJ13, SYTL4, CD63, OPRM1, ITGB3, GRP, IL31RA, GSK3A, CCL3, PRDX4, CBL, ELOVL2, TBX21, ASRGL1, VPS13C, FYN, AFF2,
DBH, SLC5A8, IGLV2-8, ITGAL, C5AR2, SLC6A7, MB, FBLIM1, GPAM, ITPR3, ADRA1D, S100A8, UNC13B, SRR, FAIM2, PDK4, SMPD1, CD69, NR1I2, NT5C, PTPA, PIK3R1, PRDX5, CCND2, CISD2,
FOXC2, NOTCH1, SLC27A4, FCF1, FOXO4, PPP1R3C, VIPR1, ODC1, LCK, SLC16A1, GK5, PRSS3, PCP2, TRPM6, ARNT, IRF1, SHH, SEL1L, CA2, SUCLG2, SLC29A1, REG1A, HSP90B1, GFAP, NEIL3,
PTPRF, NPC1L1, GPLD1, LDHA, ME1, KLRB1, DDAH2, ARHGEF12, ADRB1, CPT2, OR6B2, NPEPPS, KLF2, ADCY8, RELA, ADD1, CYP2R1, UNC13A, OAS1, GNA15, TCF19, RIPK4, DAXX, SEBOX, ADORA1,
TALDO1, BCL2, TRIB1, GATM, NLRP12, CTH, CDKN2A, PRPS2, STIM1, MAP4K4, MIXL1, VAMP2, MAP3K5, CDK11A, KIF11, ATP11A, ILDR2, APP, ADAM17, CD38, CYP2J2, NPPC, WDR20, HECTD4, UMOD,
WAPL, PDSS1, HMOX2, KRT19, ACSS2, CALB1, APOO, TBX1, GATA4, SLC11A1, ART3, PROX1, DIO2, CXCL1, MMP8, SCG5, BBS1, KLF7, GNA11, GYS2, P2RX7, ARHGEF16, GRK2, PSMB1, MOGAT2,
PTPMT1, GPR146, MCAM, PSMD6, BDKRB2, CD101, SDS, CLCN6, GPR142, NANOG, ANGPTL6, APEH, SDF4, HDC, IL18RAP, CDK4, RELB, CCL4, GPER1, PIK3CG, LPIN3, CAVIN1, PCTP, ABCG8, TRPC6,
KCNK16, EFS, HMGCS2, TFCP2, PASK, DCAF17, HSF1, MAPK8IP1, ATP2C1, TGM2, HAND1, MYH9, MAEA, TSC2, CAPNS1, CFH, ITGA4, HSD3B1, EPRS1, STXBP1, STAT5B, STC1, UQCRC1, ZC3H12A, HCAR2,
SP7, CLPS, HPGDS, BACH2, GSTM2, IGLL5, BACE1, ESR2, NGDN, HBB, ABCG5, MMP14, CALCR, RAPGEF2, SLCO1B1, SLC27A6, ANK1, MOGAT3, NSD2, EDN3, ECE1, PRKN, RTN4R, DEGS1, TPI1,
PGD, AIF1, IDO1, RXRA, ANPEP, GYPA, LGALS4, LRPAP1, HES4, EIF4E, KRT18, MYEF2, RAB3A, STATH, NPY2R, FGB, DNM1L, ANGPTL3, CA6, BBS5, SLC16A13, MAS1L, EFHB, MAS1LP1, LARGE1,
F12, MNT, MYO5A, LRP5, PLEKHN1, SLC29A2, SLC30A5, FICD, TNFAIP3, EGFR, TIMM44, PRSS21, GATA6, CD5, MYH6, NUCB2, TRIM37, PCBD1, PHLPP1, FCRL3, PAH, MEF2C, IL21, NCOA5, GZMB,
HTR1A, OR10R2, CAST, HRK, IL6R, GPR55, SYT8, MRPS7, PDXDC1, GPR107, FUT2, AANAT, FUS, MAFB, LPIN2, SOX9, DNAJC3, CTRB2, KIR2DL3, ALOX12, PRPS1, SRI, MSX2, SPATA21, VPS26A,
ADAD1, TLR9, SLC22A8, STX1A, PFKFB2, SLC2A4RG, PIDD1, CYBB, SH2B2, OPTN, TIMP3, DFFA, CKM, PSMA6, MGAT5, KCNJ15, NPY5R, LUZP6, ADK, SLC8A1, SLC38A2, AQP9, SPAG7, KIR2DL1, S100A9,
PCSK1N, GALNT2, RALGPS2, PLA2G2A, NR5A2, HSPB7, PDE3A, TYRO3, CDK2, IER3IP1, PZP, LSR, TIMP4, TP53INP1, CYP4A11, SPARC, AIFM1, C1QTNF6, CLU, TGFBR2, C1QTNF1, HIRA, LGR5, CACNA1H, REG3A,
CR1, GATA3, PHTF1, DFFB, PRKCSH, CNDP2, GALP, PPP4C, DOCK7, DDIT4, RXRG, TNFRSF21, TAF5L, TFR2, SLC6A4, AGXT2, APOC1, PRKAA1, YY1, CDH4, SRY, SPTB, GRN, IMMT, ZNHIT3,
RPS6KA1, AZGP1, WNT3A, SLC2A6, PEMT, ALAD, FBXO27, NAA25, HJV, ERBB3, FADD, COL18A1, PAX3, ECI1, CALR, PRDX1, GSTK1, PTDSS1, SPSB1, BBS7, UBL5, CIITA, F9, TRIM45, TAS2R38,
SZRD1, ARG1, TRPM5, KCNJ3, SLC60A2, MAPT, NOVA2, CHRFAM7A, DBI, EED, CPA1, MCM8, ATM, CFAP74, PRKCD, USF2, TNMD, SGIP1, CTSD, UBQLNL, GPR183, TNFSF11, KLF10, KCNA2, TTC34,
POLB, TBL2, MCF2L2, CES1, PRKCZ, FSTL3, UGP2, DEAF1, CEBPD, P2RX4, TNFRSF18, EIF3F, TAGAP, SLC39A7, PLCH2, GLRX, CD19, KLB, ASPSCR1, SLC52A2, RSKR, ABCB1, NCOA1, MT1A, LAMA3,
THEM4, INTS11, ADO, PTGES2, KCNB2, SIK1, RER1, SLC29A4, GPAT4, CEACAM21, SMR3A, MLNR, H2BC1, WNT10B, ACTN4, BMAL2, SLC16A3, FABP5, CX3CR1, POU2F3, CD48, HSPA8, PROC, TPH1, GRHL1,
CACNA1E, FST, MACF1, SP1, BMP2K, PRKAB1, IGLV5-52, SYNM, CDKN1B, FN3KRP, ZNF410, GP1BA, CAV3, KCNE1, AQP3, ATP2A3, MRPS31, IGFBP7, TNFRSF9, TXN2, CYP1A1, CDC42, GCLM, ERBB2, OSBPL8,
ATP5PF, DKK1, NHS, WASF3, ACTA1, IL17A, CACNA1D, CTRC, BCDIN3D, EEF2, SFRP5, SGSM2, ATP2A1, SH3BP5, TCHH, GZMM, GLUD1, KCNJ10, PKN2, KCNJ9, CLDN5, BTN2A1, COX4I1, NDUFA5, NAGA,
CYP24A1, TTN, NFKB1, KLRK1, PTPRC, APOLD1, IP6K1, HSPA1A, RHOQ, SNX19, TMED6, PLA2G4A, XDH, EXOG, ILK, RAG2, AP2B1, ALOX5AP, CILK1, ZMPSTE24, CTRB1, ADRA2B, COL1A2, LNPEP, LEPROT,
HMGCS1, SLC16A4, PRAMEF12, S100A12, RDH11, NR2C2, TFB1M, PPP1CB, DYNLT1, DYNLL1, NPR3, CDKN1C, GNMT, P2RX1, SLK, IL12B, PRKAB2, BHLHE22, SLC6A2, SYT13, MTIF3, GP2, PRKCB, MCTP2, SP6,
IGLV3-10, EGR1, ARRB2, TADA1, PLA2G10, TNFRSF14, MARK2, MARCHF7, DUSP12, BBS12, INSRR, IRAK1, ELAVL3, SLC22A4, HES5, C1QTNF9, NLRC5, SLC35E2B, FLAD1, TAT, PLIN3, CTSL, GLP2R, KCNA3, PPP2CA,
FBXO17, MIR197, PLEKHG5, H2BC26, RPS26, BCR, COX7A1, RFC2, M6PR, LBP, CXCL5, H2BC18, PDPK1, MIR27B, HIBADH, MIR21, RPIA, R3HDML, LIPA, DYNC1I2, IL15, NOX5, DSPP, PCIF1, GORASP2,
PRKD1, H2BC5, H2BC9, STBD1, PTHLH, ACOX1, PRDX2, SCAP, NMB, PGRMC1, CYP21A2, ARL15, CSN3, LARS2, AADACL3, KLF15, ENO2, FOXJ2, PPCS, ALOX15, TRPA1, SOCS2, EPOR, STEAP4, TRO,
ANXA2, PRKG1, GAP43, CXCR4, NADK, FAM78B, ANGPTL2, ME2, NEDD4L, HES2, ABCB11, TRPC1, PHF20, S1PR1, POR, AFF3, H2BC7, H2BC4, TAB2
